GO term: signal recognition particle
Species: Aspergillus nidulans FGSC A4
Database: Gene Ontology annotations
Description: A complex of protein and RNA which facilitates translocation of proteins across membranes.
Identifier: GO:0048500
Parent terms: is a ribonucleoprotein complex; part of cytoplasm
Child terms with annotated genes: signal recognition particle, endoplasmic reticulum targeting (6)
Aspect: cellular component
Evidence codes: IEA electronic annotation

Genes annotated directly: part of, IEA (5):
- ANIA_00068 (SRP9/SRP21 family protein)
- ANIA_00643 (RNA-binding signal recognition particle subunit SEC65)
- ANIA_02014 (signal recognition particle subunit SRP72)
- ANIA_04580 (signal recognition particle 14 kDa protein)
- ANIA_08246 (signal recognition protein srpA)

Further genes annotated to more specific terms (1):
- ANIA_04043 (signal recognition particle subunit SRP68)
